Organism: Mus musculus
Source: Gene Ontology annotations
Aspect: biological process
Evidence codes: IDA direct assay; IEA electronic annotation; IGI genetic interaction; IMP mutant phenotype; ISO sequence orthology; ISS sequence or structural similarity

Genes annotated directly (5):
- Tubb3 (tubulin, beta 3 class III): involved in, IMP PMID:28483977
- Shtn1 (shootin 1): involved in, ISS; ISO
- Unc5a (unc-5 netrin receptor A): involved in, IEA; ISS; ISO
- Unc5c (unc-5 netrin receptor C): involved in, IGI with Dscam PMID:22685302; IEA
- Dscam (DS cell adhesion molecule): involved in, IDA PMID:22685302; IGI with Unc5c PMID:22685302

Genes annotated directly: involved in, IEA (4):
- Unc5cl (unc-5 family C-terminal like)
- Unc5d (unc-5 netrin receptor D)
- Dcc (DCC netrin 1 receptor)
- Unc5b (unc-5 netrin receptor B)

GO term: netrin-activated signaling pathway
The series of molecular signals initiated by the binding of a netrin protein to its receptor on the surface of the target cell, and ending with the regulation of a downstream cellular process, e.g. transcription. Netrins can act as chemoattractant signals for some cells and chemorepellent signals for others. Netrins also have roles outside of cell and axon guidance.
Identifier: GO:0038007
Synonyms: netrin signaling pathway; netrin-activated signal transduction pathway; netrin-activated signalling pathway; netrin-mediated signaling pathway
Parent terms: is a cell surface receptor signaling pathway
